Organism: Caenorhabditis elegans
Source: Gene Ontology annotations
Aspect: molecular function
Evidence codes: IBA biological aspect of ancestor; IEA electronic annotation

Genes annotated directly (3):
- wve-1 (WH2 domain-containing protein;Wiskott-Aldrich syndrome protein family member): enables, IBA
- Y50D7A.10 (ADF-H domain-containing protein): enables, IEA; IBA
- Y55F3AM.5 (SPIN90/Ldb17 leucine-rich domain-containing protein): enables, IBA

GO term: Arp2/3 complex binding
Binding to an Arp2/3 complex, a protein complex that contains two actin-related proteins, Arp2 and Arp3, and five novel proteins (ARPC1-5).
Identifier: GO:0071933
Parent terms: is a protein-containing complex binding
